Organism: Candida tropicalis MYA-3404
Source: Gene Ontology annotations
Aspect: biological process
Evidence codes: IEA electronic annotation

Genes annotated directly (1):
- ALK8 (Alk8p): acts upstream of or within, IEA

GO term: fatty acid omega-oxidation
A fatty acid oxidation process in which the methyl group at the end of the fatty acid molecule (the omega carbon) is first oxidized to a hydroxyl group, then to an oxo group, and finally to a carboxyl group. The long chain dicarboxylates derived from omega-oxidation then enter the beta-oxidation pathway for further degradation.
Identifier: GO:0010430
Parent terms: is a fatty acid oxidation
